Set: Two different KOs
Species: Homo sapiens
Database: Enrichr library Enrichr Users Contributed Lists 2020
Set type: gene lists contributed by users
Resource: https://maayanlab.cloud/Enrichr

Genes (32):
- ANKRD63 (ankyrin repeat domain 63)
- GRIA4 (glutamate ionotropic receptor AMPA type subunit 4)
- LYPD6 (LY6/PLAUR domain containing 6)
- ITPR1 (inositol 1,4,5-trisphosphate receptor type 1)
- ADAMTS18 (ADAM metallopeptidase with thrombospondin type 1 motif 18)
- DGKG (diacylglycerol kinase gamma)
- SH3BGRL2 (SH3 domain binding glutamate rich protein like 2)
- TIAM2 (TIAM Rac1 associated GEF 2)
- BAIAP2 (BAR/IMD domain containing adaptor protein 2)
- BHLHE22 (basic helix-loop-helix family member e22)
- MMP17 (matrix metallopeptidase 17)
- PDZRN3 (PDZ domain containing ring finger 3)
- ACVR1C (activin A receptor type 1C)
- CHST15 (carbohydrate sulfotransferase 15)
- RBM24 (RNA binding motif protein 24)
- IER5 (immediate early response 5)
- PLCB1 (phospholipase C beta 1)
- PPP1R14C (protein phosphatase 1 regulatory inhibitor subunit 14C)
- ABCC8 (ATP binding cassette subfamily C member 8)
- LPL (lipoprotein lipase)
- RABGAP1L (RAB GTPase activating protein 1 like)
- ASCL1 (achaete-scute family bHLH transcription factor 1)
- ADCY1 (adenylate cyclase 1)
- ADAMTS3 (ADAM metallopeptidase with thrombospondin type 1 motif 3)
- RASGRF1 (Ras protein specific guanine nucleotide releasing factor 1)
- NECAB3 (N-terminal EF-hand calcium binding protein 3)
- IGSF3 (immunoglobulin superfamily member 3)
- SST (somatostatin)
- SERINC5 (serine incorporator 5)
- NPTX1 (neuronal pentraxin 1)
- FAT4 (FAT atypical cadherin 4)
- CLMP (CXADR like cell adhesion molecule)
